microRNA set: protein arginylation (GO:0016598)
Species: Homo sapiens
Database: miEAA, GO Annotations indirect mature

microRNAs (3):
hsa-let-7b-5p hsa-miR-130b-3p hsa-miR-335-5p
